DOC2A (Homo sapiens): relations recorded in curated interaction databases

DOC2A interacts with DOC2B (IntAct/BioGRID) [PMID 26186194, 28514442, 33961781]; DYNLT1 (HPRD) [PMID 9804756]; GPR137B (IntAct/BioGRID) [PMID 26186194, 28514442, 33961781]; KCTD21 (IntAct/BioGRID) [PMID 26186194, 28514442, 33961781]; MVK (BioGRID) [PMID 33961781]; RAP1GDS1 (IntAct/BioGRID) [PMID 24722188]; SCGN (IntAct/BioGRID) [PMID 21528130, 26186194, 28514442, 33961781]; SETMAR (IntAct/BioGRID) [PMID 28514442]; SLC22A23 (BioGRID) [PMID 33961781]; STXBP1 (HPRD) [PMID 9115738]; TOP3B (BioGRID) [PMID 35748872]; TRNT1 (BioGRID) [PMID 33961781]; TTC21B (IntAct/BioGRID) [PMID 26186194, 28514442, 33961781]; UBASH3B (IntAct/BioGRID) [PMID 24722188, 26186194, 28514442, 32296183, 33961781]; UNC13B (BioGRID/HPRD) [PMID 9195900, 9736751]; VDAC1 (IntAct/BioGRID) [PMID 30021884].